Organism: Homo sapiens
Source: Enrichr library Jensen TISSUES
Set type: genes or proteins expressed in a tissue or cell type
Resource: http://tissues.jensenlab.org/

Genes (84):
ACAN, ACP5, ADAMTS4, ADAMTS5, AGBL2, AKT1, B2M, BCKDHA, BMP2, CASP3, CCL2, CCL20, CCL3, CCL5, CD163, CD4, CD40LG, CD44, CD55, CD68, CD8A, CDH11, CHI3L1, COMP, CRP,
CSF1, CSF2, CTSK, CXCL1, CXCL10, CXCL12, CXCL8, FGF2, HAS2, ICAM1, IFNG, IL10, IL15, IL17A, IL17RA, IL18, IL1A, IL1B, IL1RN, IL2, IL32, IL4, IL6, JUN, MAPK8,
MMP1, MMP13, MMP14, MMP2, MMP3, MMP9, MRAP, NFKBIA, OSM, PADI2, PADI4, PHB2, PRG4, PRTN3, PTGS2, SOX9, STAT3, TAC1, TGFB1, THY1, TIMP1, TIMP2, TLR2, TLR4, TNF,
TNFRSF10A, TNFRSF11A, TNFRSF11B, TNFRSF1A, TNFRSF1B, TNFSF11, UBE2D1, VCAM1, VEGFA

Gene list: Synovial_tissue
